# Delayed Cns Myelination

Organism: Homo sapiens
Source: Harmonizome dataset DisGeNET Gene-Disease Associations
Set type: disease
Association: gene-disease associations curated from genetic association studies
Measurement: genetic association by data aggregation from genome-wide association and other genetic association studies

Delayed myelination in the central nervous system. (Human Phenotype Ontology, HP_0002188)

Genes (20):
- ACY1 (aminoacylase 1)
- ALG9 (ALG9 alpha-1,2-mannosyltransferase)
- BMP4 (bone morphogenetic protein 4)
- CNTNAP1 (contactin associated protein 1)
- CTNNB1 (catenin beta 1)
- D2HGDH (D-2-hydroxyglutarate dehydrogenase)
- FOXG1 (forkhead box G1)
- ITPA (inosine triphosphatase)
- KDM1A (lysine demethylase 1A)
- MMUT (methylmalonyl-CoA mutase)
- PEX7 (peroxisomal biogenesis factor 7)
- POGZ (pogo transposable element derived with ZNF domain)
- SLC12A5 (solute carrier family 12 member 5)
- SLC16A2 (solute carrier family 16 member 2)
- SMG9 (SMG9 nonsense mediated mRNA decay factor)
- TBC1D24 (TBC1 domain family member 24)
- TXN2 (thioredoxin 2)
- UBA5 (ubiquitin like modifier activating enzyme 5)
- UPB1 (beta-ureidopropionase 1)
- VPS11 (VPS11 core subunit of CORVET and HOPS complexes)

Link: https://www.disgenet.org/browser/0/1/0/C4021758
